Gene set: GOBP_RIBOSOME_ASSEMBLY
Species: Homo sapiens
Database: MSigDB 2026.2.Hs, GO biological process
Description: ribosome assembly
Exact source: GO:0042255

Members (67):
ABT1 BOP1 BRIX1 C1QBP DDX28 DDX3X DHX29 DHX30 DHX37 EFL1 EIF1AX EIF2A EIF5 EIF5B EIF6 ERAL1 FASTKD2 FAU GTPBP10 GTPBP6 GTPBP8 MALSU1 MCAT MDN1 METTL15
METTL17 MIURF MPV17L2 MRM2 MRM3 MRPS2 MRTO4 MTERF3 MTERF4 MTG1 MTG2 NDUFAB1 NGRN NIP7 NOA1 NOP2 NOP53 NPM1 NSUN2 NSUN4 PRKDC PWP2 RBFA RCC1L RPF2
RPL10L RPL11 RPL5 RPS14 RPS19 RPS28 RPSA RPSA2 RRP7A RRP7BP RRS1 SBDS TFB1M TUFM VCX XRCC5 ZNF574
